Organism: Homo sapiens
Source: Enrichr library Rare Diseases GeneRIF ARCHS4 Predictions
Set type: genes associated with a disease
Resource: https://www.ncbi.nlm.nih.gov/gene/about-generif

Genes (200):
ABCC1, ACTN1, ACTN4, ADAM15, ADAM9, ADIPOR2, AKT1, AKT1S1, ANAPC2, ANKRD52, ANO6, ANXA11, ANXA5, APH1A, APLP2, ARHGEF11, ATP13A3, BCL3, BCL9L, BLTP2, C1S, CALR, CAPN1, CAPN2, CAPNS1,
CAST, CD151, CD81, CDC42BPB, CDC42EP1, CEBPB, CENPB, CERS2, CHMP4B, CHPF2, CLIC4, CLPTM1, CNOT12, COPG1, CRTAP, CTNNA1, CTNND1, CTSA, CYFIP1, DLST, DNM2, ECE1, EHD4, EIF3B, EIF4G1,
EPAS1, ERF, ERGIC1, FAM120A, FLII, FLNA, FOSL2, FURIN, GAA, GALNT2, GANAB, GATAD2A, GIPC1, GNB2, GNG12, GNS, GPR107, GRINA, GRN, HDGF, HDLBP, HNRNPUL1, IER3, IL13RA1, INF2,
INPPL1, INTS1, IRAK1, ISY1-RAB43, ITGB1, ITGB5, KDM5C, KIAA2013, LAMB2, LAMC1, LAMP1, LASP1, LMNA, LRP10, LRRC59, MAFK, MAPKAPK2, MGAT1, MGAT4B, MINK1, MLEC, MMP14, MOGS, MYH9, MYO1B,
MYO1C, MYO1E, MYOF, NACC1, NAGLU, NCOR2, NDST1, NECTIN2, NFE2L1, NIBAN2, NOMO1, NOP9, NUCB1, OGFR, OSMR, P4HB, PACSIN2, PALM2AKAP2, PDIA3, PFKFB3, PHRF1, PI4K2B, PIEZO1, PKM, PLCB3,
PLEKHM2, PLXNB2, PLXND1, PNPLA6, PPARD, PPIF, PRKCSH, PTBP1, PTTG1IP, PVR, PXDC1, PXN, RAB1B, RAB35, RAB5C, RAD23B, RER1, RHOC, RPN1, RRAS, RRBP1, SBNO2, SCAF1, SDC4, SDF4,
SEC61A1, SEPTIN9, SHC1, SLC12A4, SLC38A10, SLC39A7, SLC4A2, SMG5, SNX33, SNX9, SPSB1, SQSTM1, SRC, SRXN1, STEAP3, SUPT6H, SURF4, SZRD1, TAOK2, TBC1D2B, TBC1D9B, TFE3, TGOLN2, TICAM1, TIMP2,
TJP2, TLN1, TM9SF3, TMBIM1, TMED9, TMEM127, TMEM63B, TNFRSF12A, TNFRSF1A, TNIP1, TNS3, TPD52L2, TPM4, TRAF7, TRAM1, TRIM25, TRIP10, TSPAN4, U2AF2, UBE2Z, UPF1, WDR1, YKT6, ZC3H12A, ZDHHC5

Gene set: Hypopharyngeal cancer
